Organism: Bos taurus
Source: Gene Ontology annotations
Aspect: biological process
Evidence codes: IBA biological aspect of ancestor; IDA direct assay; IEA electronic annotation; ISS sequence or structural similarity

Genes annotated directly (4):
- CYTB (cytochrome b): involved in, IDA PMID:1327781; IEA
- FDX1 (ferredoxin 1): involved in, IDA PMID:12069587
- NDUFA5 (NADH:ubiquinone oxidoreductase subunit A5): involved in, IEA; IBA
- PPARGC1A (PPARG coactivator 1 alpha): involved in, ISS

Genes annotated directly: involved in, IEA (7):
- AIFM2 (AIF family member 2)
- COX3 (cytochrome c oxidase subunit III)
- ETFDH (electron transfer flavoprotein dehydrogenase)
- MT-CO3
- PM20D1 (peptidase M20 domain containing 1)
- SDHA (succinate dehydrogenase complex flavoprotein subunit A)
- VPS54 (VPS54 subunit of GARP complex)

Genes annotated directly: involved in, IBA (4):
COX1, MT-CO1, NDUFS4, SDHB

Further genes annotated to more specific terms (72):
A0A3Q1M728 COX7C UQCR10 NDUFA8 NDUFS7 A0A3Q1MZQ1 A0A3Q1M132 NDUFAB1 COX7A2L UQCRFS1 COX6A1 LOC132343906 CYC1 NDUFV2 ND5 NDUFV1 A0A3Q1M1C3 COX7A2 LOC132344161 UQCRB NDUFS8 COX5A CYCS UQCC3 SDHD
CYCT COX6A2 SDHC ND4 COX8B UQCRQ LOC132343845 A0A3Q1LGX7 NDUFS1 COX4I2 NDUFS2 NDUFS3 A0AAA9SEY3 COX5B ND3 NDUFB6 ND4L A0A3Q1MQG7 NDUFB3 A0A3Q1LKB8 COX7A1 NDUFB8 LOC101906743 NDUFB2 NDUFA7
NDUFA11 COX8A NDUFS6 MT-ND5 UQCRH NDUFC2 COX4I1 UQCR11 COX7B LOC783202 A0ABI0NMN6 NDUFV3 COX2 NDUFA10 COX7B2 ND6 LOC132346172 ND2 SDHAF2 NDUFB9 LOC101903567 A0ABI0NMX6

GO term: respiratory electron transport chain
A process in which a series of electron carriers operate together to transfer electrons from donors such as NADH and FADH2 to any of several different terminal electron acceptors to generate a transmembrane electrochemical gradient.
Identifier: GO:0022904
Synonyms: electron transfer
Parent terms: is a electron transport chain; part of cellular respiration
Child terms with annotated genes: aerobic electron transport chain (73); ATP synthesis coupled electron transport (76)
